GO term: polyribonucleotide nucleotidyltransferase activity
Species: Drosophila melanogaster
Database: Gene Ontology annotations
Description: Catalysis of the reaction: RNA(n+1) + phosphate = RNA(n) + a nucleoside diphosphate.
Identifier: GO:0004654
Parent terms: is a nucleotidyltransferase activity
Aspect: molecular function
Evidence codes: IBA biological aspect of ancestor; IEA electronic annotation

Genes annotated directly (1):
- PNPase (Polynucleotide phosphorylase): enables, IEA; IBA
